# scd14

Organism: Homo sapiens
Source: Harmonizome dataset GeneRIF Biological Term Annotations
Set type: biological term
Association: gene-biological term associations from literature-supported statements describing functions of genes
Measurement: association by literature curation

Genes (7):
- CD14 (CD14 molecule)
- IL1RN (interleukin 1 receptor antagonist)
- IL2RA (interleukin 2 receptor subunit alpha)
- LBP (lipopolysaccharide binding protein)
- TLR2 (toll like receptor 2)
- IL6 (interleukin 6)
- LY96 (lymphocyte antigen 96)
